Organism: Danio rerio
Source: Gene Ontology annotations
Aspect: molecular function
Evidence codes: IEA electronic annotation

Genes annotated directly (1):
- bcat2 (branched chain amino acid transaminase 2): enables, IEA

GO term: branched-chain-amino-acid:2-oxoglutarate transaminase activity
Catalysis of the reaction: a branched-chain amino acid (L-leucine, L-isoleucine and L-valine) + 2-oxoglutarate = L-glutamate + a 2-oxocarboxylate derived from the branched-chain amino acid.
Identifier: GO:0004084
Synonyms: branched-chain amino acid aminotransferase activity; branched-chain-amino-acid transaminase activity
Parent terms: is a amino acid transaminase activity
